# presynaptic active zone

Organism: Xenopus tropicalis
Source: Gene Ontology annotations
Aspect: cellular component
Evidence codes: IBA biological aspect of ancestor; IEA electronic annotation

A specialized region of the plasma membrane and cell cortex of a presynaptic neuron; encompasses a region of the plasma membrane where synaptic vesicles dock and fuse, and a specialized cortical cytoskeletal matrix.

Genes annotated directly (3):
- dao (D-amino-acid oxidase): located in, IEA
- bsn (bassoon presynaptic cytomatrix protein): located in, IEA
- pclo (piccolo presynaptic cytomatrix protein): located in, IEA

Genes annotated directly: is active in, IBA (10):
- arhgap44 (Rho GTPase activating protein 44)
- gad1 (glutamate decarboxylase 1)
- gad1.2 (glutamate decarboxylase 1 (brain, 67kDa), gene 2)
- pnisr (PNN-interacting serine/arginine-rich protein)
- ppfia1 (protein tyrosine phosphatase, receptor type, f polypeptide (PTPRF), interacting protein (liprin), alpha 1)
- ppfia2 (protein tyrosine phosphatase, receptor type, f polypeptide (PTPRF), interacting protein (liprin), alpha 2)
- ppfia3 (protein tyrosine phosphatase, receptor type, f polypeptide (PTPRF), interacting protein (liprin), alpha 3)
- ppfibp1 (PTPRF interacting protein, binding protein 1 (liprin beta 1))
- ppfibp2 (PTPRF interacting protein, binding protein 2 (liprin beta 2))
- syp (synaptophysin)

Further genes annotated to more specific terms (16):
ntm, rims2, kctd16, kctd12, stx1b, erc1, rims1, stx2, rims3, otof, kctd8, nrxn1, znf385b, XB5843935, nrxn3, nrxn2

Identifier: GO:0048786
Synonyms: pre-synaptic active zone; presynaptic specialization
Parent terms: is a cellular anatomical structure; part of presynapse
Child terms with annotated genes: presynaptic active zone membrane (12); presynaptic active zone cytoplasmic component (6)
